microRNA set: GO0042043 neurexin family protein binding
Species: Mus musculus
Database: miEAA, miRWalk GO mature

microRNAs (9):
mmu-miR-136-5p, mmu-miR-149-5p, mmu-miR-15a-5p, mmu-miR-17-5p, mmu-miR-30e-5p, mmu-miR-324-3p, mmu-miR-340-5p, mmu-miR-7b-5p, mmu-miR-9-5p
